Organism: Homo sapiens
Source: Orphanet rare diseases and associated genes

Associated genes (1):
- BRF1 (BRF1 general transcription factor IIIB subunit): disease-causing germline mutation(s) (loss of function), PMID:25561519

Disease: Cerebellar-facial-dental syndrome
A rare, autosomal recessive, multiple congenital anomalies/dysmorphic syndrome characterized mainly by developmental delay, variable intellectual disability, microcephaly, cerebellar hypoplasia, dysmorphic features (central incisors macrodontia and slender fingers), short stature and variable congenital anomalies.
Identifier: ORPHA:444072
Parent terms: is a Syndrome with a cerebellar malformation as a major feature; is a Multiple congenital anomalies/dysmorphic syndrome-intellectual disability; is a Genetic syndrome with a cerebellar malformation as a major feature; is a Genetic multiple congenital anomalies/dysmorphic syndrome-intellectual disability; is a Rare genetic odontal or periodontal disorder; is a Rare odontal or periodontal disorder
